Organism: Homo sapiens
Source: CellMarker 2.0
Tissue: White matter
Condition: normal

Marker genes (2):
- NOTCH3 (notch receptor 3): experiment (PMID 30747918)
- PDGFRB (platelet derived growth factor receptor beta): experiment (PMID 30747918)

Cell type: Pericyte, White matter
Cell Ontology: CL:0000669
Papers: Altered human oligodendrocyte heterogeneity in multiple sclerosis. Nature 2019 (PMID 30747918)
